negative regulation of low-density lipoprotein particle receptor catabolic process
Macaca mulatta, Gene Ontology annotations

Any process that stops, prevents, or reduces the frequency, rate or extent of the chemical reactions and pathways resulting in the breakdown of low-density lipoprotein receptors.

Identifier: GO:0032804
Synonyms: down regulation of low-density lipoprotein receptor catabolic process; down-regulation of low-density lipoprotein receptor catabolic process; downregulation of low-density lipoprotein receptor catabolic process; negative regulation of low-density lipoprotein receptor breakdown; negative regulation of low-density lipoprotein receptor catabolic process; negative regulation of low-density lipoprotein receptor catabolism
Parent terms: is a regulation of low-density lipoprotein particle receptor catabolic process; is a negative regulation of protein catabolic process; is a negative regulation of receptor catabolic process
Regulates: negatively regulates low-density lipoprotein particle receptor catabolic process
Aspect: biological process
Evidence codes: IEA electronic annotation

Genes annotated directly (2):
- ANXA2 (annexin A2): involved in, IEA
- FURIN (furin, paired basic amino acid cleaving enzyme): involved in, IEA
